Set: Systemic mastocytosis
Species: Homo sapiens
Database: Enrichr library Rare Diseases GeneRIF ARCHS4 Predictions
Set type: genes associated with a disease
Resource: https://www.ncbi.nlm.nih.gov/gene/about-generif

Genes (200):
ABCC1, ACSL1, ACTR2, ACTR3, ADAR, ADCY7, ADGRE2, AMPD3, AOAH, AP5B1, APOBR, AQP9, ARAP1, ARHGAP30, ARHGAP31, ARHGEF11, ARHGEF2, ARRB2, ATXN7L3, B4GALT5, BACH1, BCL3, C3AR1, C5AR1, CCR1,
CCR5, CD274, CD4, CD53, CD68, CEBPB, CHST11, CHST15, CMTR1, CSF2RB, CTSS, CTSZ, CYBB, CYTH1, CYTH4, DDX60L, DENND3, DENND5A, DOCK2, DOCK8, EHBP1L1, EHD1, ELF4, ELL, EMILIN2,
FGR, FMNL1, FMNL3, FOSL2, FURIN, GAK, GBP2, GMIP, GNA13, GNAI2, GPR84, GRK2, HCK, HCLS1, ICAM1, IGF2R, IL10RA, IL17RA, IRAK3, IRF5, ISY1-RAB43, ITGAM, ITGAX, KDM2A, KHNYN,
KLF13, LAPTM5, LCP1, LCP2, LGALS9, LILRB2, LILRB3, LITAF, LYN, MAN2B1, MAP3K3, MAPKAPK2, MCL1, MGAT1, MOB3C, MPEG1, MSN, MYO1G, MYO9B, N4BP1, NADK, NAMPT, NCF2, NCKAP1L, NFKB1,
NFKB2, NIBAN1, NINJ1, NOD2, NOTCH2, NPL, NRROS, OGFR, OGFRL1, OSCAR, PACSIN2, PARP14, PBX2, PFKFB3, PICALM, PIK3AP1, PIK3R5, PILRA, PLAUR, PLCB2, PLEK, PLEKHM2, PLEKHO1, PLEKHO2, PPM1M,
PPP1R18, PPTC7, PREX1, PRKCD, PSAP, PTAFR, PTK2B, PTPN1, PTPN6, PTPRE, PTPRJ, RAB35, RAPGEF1, RASSF2, RASSF5, RELB, RELT, RHOG, RIN3, RNF149, RNF169, RNF19B, RP11-488L18.4, RPS6KA1, SAMSN1,
SBNO2, SH2B3, SH3BP1, SIGLEC9, SIRPA, SLC12A6, SLC15A3, SLC6A6, SMAP2, SMCR8, SOCS3, SP1, SPI1, SQOR, STAT5B, STAT6, STK40, STX11, TAP1, TBC1D2B, TCIRG1, TEP1, TGFB1, THEMIS2, TLN1,
TLR1, TLR2, TLR4, TLR8, TMEM127, TNFAIP2, TNFRSF14, TNFRSF1B, TNIP1, TRAF1, TRAPPC10, TREM1, TRIM25, TRIP12, UNC93B1, USP12, VASP, WAS, WDR1, WIPF1, XPO6, ZC3H12A, ZDHHC5, ZNF267, ZNF710
